Organism: Homo sapiens
Source: Harmonizome dataset GO Molecular Function Annotations 2025
Set type: molecular function
Association: gene-molecular function associations from curated gene annotations
Measurement: association by literature curation

Genes (16):
- MTM1 (myotubularin 1)
- MTMR1 (myotubularin related protein 1)
- MTMR10 (myotubularin related protein 10)
- MTMR11 (myotubularin related protein 11)
- MTMR12 (myotubularin related protein 12)
- MTMR14 (myotubularin related protein 14)
- MTMR2 (myotubularin related protein 2)
- MTMR3 (myotubularin related protein 3)
- MTMR4 (myotubularin related protein 4)
- MTMR6 (myotubularin related protein 6)
- MTMR7 (myotubularin related protein 7)
- MTMR9 (myotubularin related protein 9)
- PTEN (phosphatase and tensin homolog)
- SACM1L (SAC1 like phosphatidylinositide phosphatase)
- SYNJ1 (synaptojanin 1)
- SYNJ2 (synaptojanin 2)

Gene list: phosphatidylinositol-3-phosphate phosphatase activity
Link: http://amigo.geneontology.org/amigo/term/GO:0004438
